Organism: Homo sapiens
Source: Gene Ontology annotations
Aspect: biological process
Evidence codes: IEA electronic annotation

Genes annotated directly (1):
- DUT (deoxyuridine triphosphatase): involved in, IEA

Further genes annotated to more specific terms (7):
DCTD, Q6ZN92, RRM1, RRM2, SHMT1, TK1, TYMS

GO term: pyrimidine deoxyribonucleoside monophosphate biosynthetic process
The chemical reactions and pathways resulting in the formation of pyrimidine deoxynucleoside monophosphate, a compound consisting of a pyrimidine base linked to a deoxyribose sugar esterified with phosphate on the sugar.
Identifier: GO:0009177
Synonyms: pyrimidine deoxyribonucleoside monophosphate anabolism; pyrimidine deoxyribonucleoside monophosphate biosynthesis; pyrimidine deoxyribonucleoside monophosphate formation; pyrimidine deoxyribonucleoside monophosphate synthesis
Parent terms: is a pyrimidine nucleoside monophosphate biosynthetic process; is a deoxyribonucleoside monophosphate biosynthetic process; is a pyrimidine deoxyribonucleoside monophosphate metabolic process
Child terms with annotated genes: dUMP biosynthetic process (3); dTMP biosynthetic process (7)
